Organism: Candidozyma auris
Source: Gene Ontology annotations
Aspect: molecular function
Evidence codes: IEA electronic annotation

Genes annotated directly (2):
- B9J08_002647: enables, IEA
- B9J08_004225: enables, IEA

GO term: GMP binding
Binding to GMP, guanosine monophosphate.
Identifier: GO:0019002
Parent terms: is a guanyl ribonucleotide binding; is a anion binding
